Organism: Mus musculus
Source: miEAA, miRPathDB GO Molecular function mature

microRNAs (5):
mmu-miR-151-3p mmu-miR-151-5p mmu-miR-1948-3p mmu-miR-1a-3p mmu-miR-206-3p

microRNA set: phosphotransferase activity alcohol group as acceptor
